microRNA set: HIST1H3D
Species: Homo sapiens
Database: miEAA, miRTarBase mature

microRNAs (28):
hsa-miR-5682, hsa-miR-585-5p, hsa-miR-1276, hsa-miR-8057, hsa-miR-92a-3p, hsa-miR-4507, hsa-miR-659-3p, hsa-miR-181a-5p, hsa-miR-760, hsa-miR-98-5p, hsa-miR-221-3p, hsa-miR-487a-5p, hsa-miR-6822-3p, hsa-miR-4766-5p, hsa-miR-876-3p, hsa-miR-487b-5p, hsa-miR-423-3p, hsa-miR-181b-5p, hsa-miR-34a-5p, hsa-miR-5693, hsa-miR-3940-5p, hsa-miR-92a-1-5p, hsa-miR-6839-3p, hsa-miR-146a-3p, hsa-miR-629-5p,
hsa-miR-193b-3p, hsa-miR-181c-5p, hsa-miR-181d-5p
